Organism: Homo sapiens
Source: Enrichr library Rare Diseases AutoRIF ARCHS4 Predictions
Set type: genes associated with a disease
Resource: https://amp.pharm.mssm.edu/geneshot/

Genes (200):
ZYX SURF4 ECE1 ITGB5 TNS2 SCARF2 EHBP1L1 PLOD1 IL1R1 VASN SYDE1 KANK2 KIRREL1 FOSL2 TMEM127 CKAP4 ANO6 LGALS1 MICAL2 COL1A1 NUCB1 ANGPTL2 CAST TPM4 MYL9
FKBP10 CCN1 RAB11FIP5 FBLN2 INPPL1 MGAT1 GALNT2 MYO1C SMTN UPF1 IGFBP4 NT5E NFE2L1 MYOF RHOC SERPINH1 MXRA8 COL12A1 LRP10 TNFRSF1A GAS6 SH3PXD2A EFEMP2 ARHGEF11 EHD2
NCOR2 H6PD FRMD6 EPAS1 ACTN4 TGFBR2 HEG1 BMP1 CD248 NAGLU NDST1 LAMB2 ZDHHC5 PIEZO1 SRPX SHC1 ANXA6 AHNAK TIMP2 SUPT6H IGFBP6 ANKRD52 NEK7 ZC3H12A SLC39A7
COL6A2 CCDC80 NID1 RAB5C ZNF469 FN1 TRAM2 ITGB1 ANXA11 RRBP1 ABL1 DDR2 EXT1 SLC12A4 ARHGEF2 PODN ATP13A3 PLXNB2 IL13RA1 MAFK COL6A1 CHPF2 FLII SLC39A13 CRIM1
SLC4A2 PDLIM7 SQSTM1 THBS1 CD81 GANAB PXDC1 PCOLCE PRRX1 MVP C1S PXDN RRAS NBL1 MMP14 FSTL1 SBNO2 TBC1D2B CAPN2 NIBAN2 LASP1 GNG12 CYBRD1 IL6ST LAMP1
BCL9L LRP1 TMBIM1 LTBP2 RNH1 TRIP10 MAPKAPK2 RCN3 MYH9 ATP2B4 TLN1 CAVIN1 ARHGAP31 EMILIN1 SDF4 LAMA4 LAMC1 COL16A1 SEC61A1 PLEKHM2 CREB3L1 EMP1 TRIO PALM2AKAP2 MYLK
SPSB1 IGF2R LAMB1 ARHGEF17 CDC42BPB OSMR CLIC4 INF2 FURIN EVC WDR1 CRTAP TNS1 GNS TAOK2 MMP2 TSPAN4 TFE3 C1R CNOT12 MRGPRF ADGRA2 ABCC1 SNX9 SZRD1
CD151 COL3A1 MRC2 FLNA GPC1 COL5A1 POFUT2 ACTN1 TNS3 LOXL1 PARVA LOXL2 COL6A3 ADAM9 FBN1 SNX33 ADAMTS2 CYTH3 JCAD MAP3K6 MYO9B IGFBP7 HDLBP ISY1-RAB43 TNIP1

Gene list: Acroosteolysis dominant type
